Organism: Rattus norvegicus
Source: Rat Genome Database disease ontology annotations
Evidence codes: IEP expression pattern

Genes annotated directly (1):
- Il16 (interleukin 16): IEP PMID:14698845

Further genes annotated to more specific terms (86):
- Akap9 (A-kinase anchoring protein 9)
- Alad (aminolevulinate dehydratase)
- Aqp9 (aquaporin 9)
- As3mt (arsenite methyltransferase)
- Atp13a2 (ATPase cation transporting 13A2)
- Atxn7 (ataxin 7)
- Bnip3 (BCL2 interacting protein 3)
- Ccl20 (C-C motif chemokine ligand 20)
- Ccl4 (C-C motif chemokine ligand 4)
- Ccrl2 (C-C motif chemokine receptor like 2)
- Cd44 (CD44 molecule)
- Cd83 (CD83 molecule)
- Cdkn1a (cyclin-dependent kinase inhibitor 1A)
- Crp (C-reactive protein)
- Ctsb (cathepsin B)
- Cxcl2 (C-X-C motif chemokine ligand 2)
- Cyp2d4 (cytochrome P450, family 2, subfamily d, polypeptide 4)
- Ep300 (EP300 lysine acetyltransferase)
- Ercc1 (ERCC excision repair 1, endonuclease non-catalytic subunit)
- Ercc3 (ERCC excision repair 3, TFIIH core complex helicase subunit)
- Ercc4 (ERCC excision repair 4, endonuclease catalytic subunit)
- Gadd45b (growth arrest and DNA-damage-inducible, beta)
- Golga4 (golgin A4)
- Gsr (glutathione-disulfide reductase)
- Hspa1a (heat shock protein family A (Hsp70) member 1A)
- Htt (huntingtin)
- Id2 (inhibitor of DNA binding 2)
- Ier3 (immediate early response 3)
- Ifng (interferon gamma)
- Igf2bp2 (insulin-like growth factor 2 mRNA binding protein 2)
- Il1a (interleukin 1 alpha)
- Il1b (interleukin 1 beta)
- Il1rn (interleukin 1 receptor antagonist)
- Inpp5a (inositol polyphosphate-5-phosphatase A)
- Jun (Jun proto-oncogene, AP-1 transcription factor subunit)
- Kcnj2 (potassium inwardly-rectifying channel, subfamily J, member 2)
- Krt10 (keratin 10)
- Mapt (microtubule-associated protein tau)
- Mettl14 (methyltransferase 14, N6-adenosine-methyltransferase non-catalytic subunit)
- Mfn2 (mitofusin 2)
- Minpp1 (multiple inositol-polyphosphate phosphatase 1)
- Mir145 (microRNA 145)
- Mir155 (microRNA 155)
- Mt1a (metallothionein 1a)
- Mthfr (methylenetetrahydrofolate reductase)
- N4bp2l2 (NEDD4 binding protein 2-like 2)
- Ndufb8 (NADH:ubiquinone oxidoreductase subunit B8)
- Nlrp3 (NLR family, pyrin domain containing 3)
- Nos2 (nitric oxide synthase 2)
- Nr4a2 (nuclear receptor subfamily 4, group A, member 2)
- Pde4b (phosphodiesterase 4B)
- Peli1 (pellino E3 ubiquitin protein ligase 1)
- Pfkfb3 (6-phosphofructo-2-kinase/fructose-2,6-biphosphatase 3)
- Pias1 (protein inhibitor of activated STAT, 1)
- Pnp (purine nucleoside phosphorylase)
- Prkn (parkin RBR E3 ubiquitin protein ligase)
- Ptx3 (pentraxin 3)
- Rfx3 (regulatory factor X3)
- Rgs1 (regulator of G-protein signaling 1)
- Rnf20 (ring finger protein 20)
- Rufy3 (RUN and FYVE domain containing 3)
- S100b (S100 calcium binding protein B)
- Sfpq (splicing factor proline and glutamine rich)
- Skil (SKI-like proto-oncogene)
- Slc30a10 (solute carrier family 30, member 10)
- Slc31a1 (solute carrier family 31 member 1)
- Slc39a14 (solute carrier family 39 member 14)
- Slc39a8 (solute carrier family 39 member 8)
- Slc6a1 (solute carrier family 6 member 1)
- Snca (synuclein alpha)
- Sod2 (superoxide dismutase 2)
- Sox18 (SRY-box transcription factor 18)
- Srp68 (signal recognition particle 68)
- Ssbp1 (single stranded DNA binding protein 1)
- Taf1d (TATA-box binding protein associated factor, RNA polymerase I subunit D)
- Tnf (tumor necrosis factor)
- Tnfaip6 (TNF alpha induced protein 6)
- Tnik (TRAF2 and NCK interacting kinase)
- Tp53 (tumor protein p53)
- Tra2a (transformer 2 alpha)
- Trappc10 (trafficking protein particle complex subunit 10)
- Ube2e1 (ubiquitin-conjugating enzyme E2E 1)
- Uso1 (USO1 vesicle transport factor)
- Usp13 (ubiquitin specific peptidase 13)
- Zfand6 (zinc finger AN1-type containing 6)
- Zfp267 (zinc finger protein 267)

Disease: Heavy Metal Poisoning, Nervous System
Conditions associated with damage or dysfunction of the nervous system caused by exposure to heavy metals, which may cause a variety of central, peripheral, or autonomic nervous system injuries.
Identifier: DOID:9001363
Synonyms: Poisoning, Heavy Metals, Nervous System
Parent terms: is a toxic encephalopathy
Child terms with annotated genes: Manganese Poisoning (16); Mercury Poisoning, Nervous System (3); Nervous System Lead Poisoning (3); Arsenic Poisoning (68)
